Relations of Homo sapiens FBXO28 in MSigDB transcription factor motif sets, through Pathway Commons

FBXO28 has its expression controlled by E4F1; ETS1; GABPA; GABPB2; LEF1; SOX9.